# response to wounding (GO:0009611)

Organism: Homo sapiens
Source: miEAA, GO Annotations indirect mature

microRNAs (862):
hsa-miR-506-3p, hsa-miR-548d-5p, hsa-miR-367-3p, hsa-miR-7157-3p, hsa-miR-302c-3p, hsa-miR-145-3p, hsa-miR-5572, hsa-miR-6746-5p, hsa-miR-106b-5p, hsa-miR-124-3p, hsa-miR-1343-3p, hsa-miR-3121-3p, hsa-miR-4429, hsa-miR-6812-3p, hsa-miR-340-5p, hsa-miR-24-3p, hsa-miR-146a-5p, hsa-miR-412-3p, hsa-miR-20b-3p, hsa-miR-3153, hsa-miR-1224-3p, hsa-miR-6815-3p, hsa-miR-4534, hsa-miR-126-3p, hsa-miR-4640-5p,
hsa-miR-7111-3p, hsa-miR-4649-3p, hsa-miR-1207-5p, hsa-miR-518f-5p, hsa-miR-6824-5p, hsa-miR-6884-5p, hsa-miR-302d-3p, hsa-miR-3927-3p, hsa-miR-1324, hsa-miR-300, hsa-miR-520d-3p, hsa-miR-193b-5p, hsa-miR-744-3p, hsa-miR-7106-5p, hsa-miR-7852-3p, hsa-miR-548bb-5p, hsa-miR-6836-3p, hsa-miR-520b-3p, hsa-miR-4437, hsa-miR-153-5p, hsa-miR-6859-5p, hsa-miR-6798-5p, hsa-let-7d-5p, hsa-miR-133b, hsa-miR-495-5p,
hsa-miR-6826-3p, hsa-miR-4665-5p, hsa-miR-548ap-5p, hsa-miR-6893-3p, hsa-miR-4533, hsa-miR-3944-5p, hsa-miR-27a-3p, hsa-miR-4500, hsa-miR-450b-5p, hsa-miR-642a-5p, hsa-miR-3689d, hsa-miR-587, hsa-miR-3934-5p, hsa-miR-203b-3p, hsa-miR-126-5p, hsa-miR-6859-3p, hsa-miR-6083, hsa-miR-4539, hsa-miR-136-5p, hsa-miR-223-5p, hsa-miR-8058, hsa-miR-3918, hsa-miR-577, hsa-miR-200c-3p, hsa-miR-3157-5p,
hsa-miR-6728-3p, hsa-miR-8083, hsa-miR-656-3p, hsa-miR-548b-5p, hsa-miR-4716-3p, hsa-miR-519d-5p, hsa-miR-188-5p, hsa-miR-3161, hsa-miR-495-3p, hsa-miR-558, hsa-miR-6895-5p, hsa-miR-4524a-3p, hsa-miR-625-5p, hsa-miR-4633-5p, hsa-miR-4756-5p, hsa-miR-657, hsa-miR-532-3p, hsa-miR-144-3p, hsa-miR-663a, hsa-miR-6793-5p, hsa-miR-569, hsa-miR-660-3p, hsa-miR-638, hsa-miR-369-3p, hsa-miR-6831-5p,
hsa-miR-4438, hsa-miR-6739-5p, hsa-miR-651-3p, hsa-miR-548aq-5p, hsa-miR-190a-3p, hsa-miR-9-3p, hsa-miR-548c-5p, hsa-miR-4652-3p, hsa-miR-3065-5p, hsa-miR-423-3p, hsa-miR-137-3p, hsa-miR-5000-3p, hsa-miR-4677-5p, hsa-miR-548ay-5p, hsa-miR-612, hsa-miR-6864-3p, hsa-miR-329-3p, hsa-miR-133a-3p, hsa-miR-373-3p, hsa-miR-6856-3p, hsa-miR-599, hsa-miR-6834-5p, hsa-miR-921, hsa-miR-422a, hsa-miR-514b-3p,
hsa-miR-4726-5p, hsa-miR-8063, hsa-miR-4731-5p, hsa-miR-940, hsa-miR-142-3p, hsa-miR-1260a, hsa-miR-7113-3p, hsa-miR-302e, hsa-miR-578, hsa-miR-4753-3p, hsa-miR-365a-3p, hsa-miR-526a-5p, hsa-miR-3182, hsa-miR-548e-3p, hsa-miR-15a-5p, hsa-miR-4662a-5p, hsa-miR-519a-5p, hsa-miR-583, hsa-miR-561-5p, hsa-miR-6888-5p, hsa-miR-4763-3p, hsa-miR-6796-3p, hsa-miR-4709-5p, hsa-miR-375-3p, hsa-miR-92a-2-5p,
hsa-miR-143-3p, hsa-miR-381-3p, hsa-miR-548as-5p, hsa-miR-503-3p, hsa-miR-5688, hsa-miR-3156-5p, hsa-miR-653-5p, hsa-miR-106a-5p, hsa-miR-6858-3p, hsa-miR-3612, hsa-miR-608, hsa-miR-3184-3p, hsa-miR-675-5p, hsa-miR-3659, hsa-miR-516b-5p, hsa-miR-615-3p, hsa-miR-6807-5p, hsa-miR-548h-5p, hsa-miR-619-3p, hsa-miR-133a-5p, hsa-miR-4684-3p, hsa-miR-30b-5p, hsa-miR-4326, hsa-miR-1273h-5p, hsa-miR-1306-5p,
hsa-miR-5001-3p, hsa-miR-6779-5p, hsa-miR-662, hsa-miR-876-5p, hsa-miR-6754-5p, hsa-miR-514a-3p, hsa-miR-4701-5p, hsa-miR-3616-3p, hsa-miR-192-5p, hsa-miR-6852-5p, hsa-miR-8089, hsa-miR-650, hsa-miR-216a-3p, hsa-miR-6129, hsa-miR-6499-3p, hsa-miR-6832-5p, hsa-miR-3194-3p, hsa-miR-7156-5p, hsa-miR-8076, hsa-miR-3152-5p, hsa-miR-16-1-3p, hsa-miR-6792-3p, hsa-miR-3609, hsa-miR-141-3p, hsa-miR-4651,
hsa-miR-149-5p, hsa-miR-1285-3p, hsa-miR-603, hsa-miR-31-3p, hsa-miR-4301, hsa-miR-34b-3p, hsa-miR-1299, hsa-miR-103a-2-5p, hsa-miR-4795-3p, hsa-miR-362-3p, hsa-miR-320c, hsa-miR-142-5p, hsa-miR-619-5p, hsa-miR-4525, hsa-miR-16-2-3p, hsa-miR-4667-5p, hsa-miR-6504-3p, hsa-miR-3167, hsa-miR-4761-3p, hsa-miR-378b, hsa-miR-3681-3p, hsa-miR-128-3p, hsa-miR-3150a-3p, hsa-miR-181b-5p, hsa-miR-519c-5p,
hsa-miR-6754-3p, hsa-miR-423-5p, hsa-miR-378i, hsa-miR-6893-5p, hsa-miR-3672, hsa-miR-302b-3p, hsa-miR-3192-5p, hsa-miR-1295b-3p, hsa-miR-1226-5p, hsa-miR-2110, hsa-miR-596, hsa-miR-548ab, hsa-miR-4700-5p, hsa-miR-4662a-3p, hsa-miR-4706, hsa-miR-6817-5p, hsa-miR-4492, hsa-miR-500a-3p, hsa-miR-145-5p, hsa-miR-3119, hsa-miR-3679-3p, hsa-miR-218-5p, hsa-miR-2355-5p, hsa-miR-6818-3p, hsa-miR-181d-5p,
hsa-miR-127-5p, hsa-miR-6752-3p, hsa-miR-1229-3p, hsa-miR-629-5p, hsa-miR-548ae-5p, hsa-miR-5189-5p, hsa-miR-3674, hsa-miR-6731-5p, hsa-miR-4743-3p, hsa-miR-1470, hsa-miR-4466, hsa-miR-374a-3p, hsa-miR-6811-3p, hsa-miR-4489, hsa-miR-27b-3p, hsa-miR-6862-5p, hsa-miR-6821-3p, hsa-miR-5587-5p, hsa-miR-3175, hsa-miR-541-3p, hsa-miR-4289, hsa-miR-200b-3p, hsa-miR-6722-3p, hsa-miR-7111-5p, hsa-miR-4772-3p,
hsa-miR-548ap-3p, hsa-miR-6883-5p, hsa-miR-519a-3p, hsa-miR-532-5p, hsa-miR-7845-5p, hsa-miR-92b-3p, hsa-miR-3140-3p, hsa-miR-1277-5p, hsa-miR-6873-3p, hsa-miR-4663, hsa-miR-342-5p, hsa-miR-520e-3p, hsa-miR-7110-3p, hsa-miR-3614-5p, hsa-miR-181d-3p, hsa-miR-184, hsa-miR-7156-3p, hsa-miR-4796-3p, hsa-miR-483-3p, hsa-miR-181a-5p, hsa-miR-338-5p, hsa-miR-576-5p, hsa-miR-6797-5p, hsa-miR-4690-3p, hsa-miR-3910,
hsa-miR-302a-3p, hsa-miR-186-3p, hsa-miR-4317, hsa-miR-488-3p, hsa-let-7a-5p, hsa-miR-6736-3p, hsa-miR-148a-3p, hsa-miR-296-3p, hsa-miR-365b-3p, hsa-miR-545-3p, hsa-miR-6808-5p, hsa-miR-2467-3p, hsa-miR-100-3p, hsa-miR-6879-5p, hsa-miR-6890-3p, hsa-miR-30d-3p, hsa-miR-6782-5p, hsa-miR-4747-5p, hsa-miR-152-5p, hsa-miR-211-5p, hsa-miR-4709-3p, hsa-miR-6779-3p, hsa-miR-4430, hsa-miR-4728-3p, hsa-miR-6876-5p,
hsa-miR-195-5p, hsa-miR-363-3p, hsa-miR-4755-3p, hsa-miR-539-3p, hsa-miR-30b-3p, hsa-miR-588, hsa-miR-6734-5p, hsa-miR-3611, hsa-miR-570-3p, hsa-miR-4671-5p, hsa-miR-548aa, hsa-miR-107, hsa-miR-5010-5p, hsa-miR-3145-5p, hsa-miR-5009-5p, hsa-miR-181c-5p, hsa-miR-34a-3p, hsa-miR-8075, hsa-miR-942-3p, hsa-miR-4699-3p, hsa-miR-6738-5p, hsa-miR-5580-3p, hsa-miR-6838-5p, hsa-miR-5589-5p, hsa-miR-711,
hsa-miR-199a-5p, hsa-miR-512-3p, hsa-miR-25-3p, hsa-miR-26b-5p, hsa-miR-548ak, hsa-miR-98-5p, hsa-miR-346, hsa-miR-6086, hsa-miR-26a-5p, hsa-miR-762, hsa-miR-519c-3p, hsa-miR-6756-3p, hsa-miR-6073, hsa-miR-149-3p, hsa-miR-4782-5p, hsa-miR-378f, hsa-miR-744-5p, hsa-miR-193a-3p, hsa-miR-6839-5p, hsa-miR-6875-5p, hsa-miR-6843-3p, hsa-miR-6809-3p, hsa-miR-6133, hsa-miR-320b, hsa-miR-6799-5p,
hsa-miR-30d-5p, hsa-miR-4745-5p, hsa-miR-96-5p, hsa-miR-101-3p, hsa-miR-378a-3p, hsa-miR-7847-3p, hsa-miR-1468-3p, hsa-miR-885-5p, hsa-miR-6744-3p, hsa-miR-19b-3p, hsa-miR-485-3p, hsa-miR-5196-5p, hsa-miR-20a-5p, hsa-miR-4472, hsa-miR-4779, hsa-miR-6763-5p, hsa-miR-221-5p, hsa-miR-204-5p, hsa-miR-548y, hsa-miR-1301-3p, hsa-miR-5589-3p, hsa-miR-6737-3p, hsa-miR-6885-3p, hsa-miR-605-3p, hsa-miR-320d,
hsa-miR-3187-5p, hsa-miR-4638-5p, hsa-miR-1321, hsa-miR-5787, hsa-miR-1-3p, hsa-miR-3667-3p, hsa-miR-6832-3p, hsa-miR-20b-5p, hsa-miR-518c-5p, hsa-miR-7160-5p, hsa-miR-515-5p, hsa-miR-6829-3p, hsa-miR-1909-3p, hsa-miR-371a-5p, hsa-miR-4446-5p, hsa-miR-515-3p, hsa-miR-6787-3p, hsa-miR-484, hsa-miR-6794-5p, hsa-miR-208b-5p, hsa-miR-6127, hsa-miR-4789-5p, hsa-miR-4436a, hsa-miR-6079, hsa-miR-548ad-5p,
hsa-miR-10b-5p, hsa-miR-335-3p, hsa-miR-4685-5p, hsa-miR-581, hsa-miR-4774-3p, hsa-miR-520c-5p, hsa-miR-183-5p, hsa-miR-523-5p, hsa-miR-1276, hsa-miR-370-3p, hsa-miR-33b-3p, hsa-miR-3187-3p, hsa-miR-631, hsa-miR-1976, hsa-miR-6861-5p, hsa-miR-5008-3p, hsa-miR-154-5p, hsa-miR-3166, hsa-miR-548z, hsa-miR-548s, hsa-miR-377-5p, hsa-let-7i-5p, hsa-miR-429, hsa-miR-6748-3p, hsa-miR-4510,
hsa-miR-34a-5p, hsa-miR-671-5p, hsa-miR-6131, hsa-miR-32-5p, hsa-miR-519e-5p, hsa-miR-4260, hsa-miR-513a-5p, hsa-miR-1290, hsa-miR-2115-3p, hsa-miR-6732-5p, hsa-miR-6769b-5p, hsa-miR-122-5p, hsa-miR-6868-3p, hsa-miR-548a-3p, hsa-miR-363-5p, hsa-miR-4781-5p, hsa-miR-18a-5p, hsa-miR-200a-3p, hsa-miR-450a-2-3p, hsa-miR-6134, hsa-miR-4284, hsa-miR-4768-3p, hsa-miR-3074-5p, hsa-miR-4505, hsa-miR-6738-3p,
hsa-miR-633, hsa-miR-378c, hsa-miR-335-5p, hsa-miR-4768-5p, hsa-miR-4468, hsa-miR-4691-5p, hsa-miR-6825-5p, hsa-miR-4720-3p, hsa-miR-654-5p, hsa-miR-518e-5p, hsa-miR-548ac, hsa-miR-18b-5p, hsa-miR-129-1-3p, hsa-miR-1343-5p, hsa-miR-548f-3p, hsa-miR-6745, hsa-miR-4716-5p, hsa-miR-3179, hsa-miR-378h, hsa-miR-3977, hsa-miR-939-3p, hsa-miR-548g-3p, hsa-miR-522-3p, hsa-miR-6756-5p, hsa-miR-4740-3p,
hsa-miR-6718-5p, hsa-miR-324-3p, hsa-miR-4311, hsa-miR-9500, hsa-miR-873-3p, hsa-miR-548av-3p, hsa-let-7f-5p, hsa-miR-1206, hsa-miR-2116-5p, hsa-miR-16-5p, hsa-miR-548d-3p, hsa-miR-196a-3p, hsa-miR-526b-5p, hsa-miR-29b-1-5p, hsa-miR-125a-3p, hsa-miR-7152-5p, hsa-miR-378j, hsa-let-7c-5p, hsa-miR-4279, hsa-miR-4253, hsa-miR-182-5p, hsa-miR-5698, hsa-miR-378g, hsa-miR-485-5p, hsa-miR-5695,
hsa-miR-186-5p, hsa-miR-4478, hsa-miR-765, hsa-miR-4270, hsa-miR-5190, hsa-miR-4691-3p, hsa-miR-3160-3p, hsa-miR-652-3p, hsa-miR-9-5p, hsa-miR-4797-5p, hsa-miR-5581-5p, hsa-miR-640, hsa-miR-6768-5p, hsa-miR-510-3p, hsa-miR-6881-3p, hsa-miR-548ah-5p, hsa-miR-6880-5p, hsa-miR-4504, hsa-miR-140-3p, hsa-miR-6836-5p, hsa-miR-590-5p, hsa-miR-150-5p, hsa-miR-890, hsa-miR-508-5p, hsa-miR-4781-3p,
hsa-miR-425-3p, hsa-miR-324-5p, hsa-miR-4436b-3p, hsa-miR-4493, hsa-miR-4285, hsa-miR-5681a, hsa-miR-548w, hsa-miR-6721-5p, hsa-miR-138-5p, hsa-miR-548j-5p, hsa-miR-6856-5p, hsa-miR-3186-5p, hsa-miR-6870-5p, hsa-miR-6848-3p, hsa-miR-6077, hsa-miR-8485, hsa-miR-6781-3p, hsa-miR-3606-3p, hsa-miR-6130, hsa-miR-6866-3p, hsa-miR-548p, hsa-miR-6734-3p, hsa-miR-4458, hsa-miR-6506-5p, hsa-miR-6837-5p,
hsa-miR-6853-3p, hsa-miR-3156-3p, hsa-miR-4722-5p, hsa-miR-582-5p, hsa-miR-553, hsa-miR-520c-3p, hsa-miR-4769-3p, hsa-miR-1914-3p, hsa-miR-140-5p, hsa-miR-519b-5p, hsa-miR-4632-5p, hsa-miR-6733-5p, hsa-miR-6739-3p, hsa-miR-6834-3p, hsa-miR-4498, hsa-miR-7151-3p, hsa-miR-3663-5p, hsa-miR-4448, hsa-miR-519b-3p, hsa-miR-4635, hsa-miR-559, hsa-miR-939-5p, hsa-miR-548bb-3p, hsa-miR-3194-5p, hsa-miR-760,
hsa-miR-4283, hsa-miR-1304-3p, hsa-miR-432-5p, hsa-miR-4777-5p, hsa-miR-6771-5p, hsa-miR-548at-5p, hsa-miR-551b-5p, hsa-miR-139-5p, hsa-miR-4717-3p, hsa-miR-5582-3p, hsa-miR-885-3p, hsa-miR-6735-5p, hsa-miR-5706, hsa-miR-7113-5p, hsa-miR-185-3p, hsa-miR-548az-3p, hsa-miR-6088, hsa-miR-5011-5p, hsa-miR-519e-3p, hsa-miR-5692c, hsa-miR-215-5p, hsa-miR-574-3p, hsa-miR-675-3p, hsa-miR-548am-5p, hsa-miR-4760-5p,
hsa-miR-6749-3p, hsa-miR-548i, hsa-miR-513a-3p, hsa-miR-6830-5p, hsa-miR-8061, hsa-miR-548e-5p, hsa-miR-106a-3p, hsa-miR-7162-5p, hsa-miR-6791-3p, hsa-miR-4487, hsa-miR-374a-5p, hsa-miR-548a-5p, hsa-miR-374b-5p, hsa-miR-4732-5p, hsa-miR-586, hsa-miR-224-5p, hsa-let-7e-5p, hsa-miR-3135b, hsa-miR-497-5p, hsa-miR-4680-5p, hsa-miR-5001-5p, hsa-miR-30a-3p, hsa-miR-25-5p, hsa-miR-8073, hsa-miR-206,
hsa-miR-5699-3p, hsa-miR-17-5p, hsa-miR-6793-3p, hsa-miR-4770, hsa-miR-7-5p, hsa-miR-6833-3p, hsa-miR-3941, hsa-miR-30c-5p, hsa-miR-6783-3p, hsa-miR-378a-5p, hsa-miR-5047, hsa-miR-4481, hsa-miR-4456, hsa-miR-4736, hsa-miR-542-3p, hsa-miR-10a-5p, hsa-miR-6882-3p, hsa-miR-1260b, hsa-miR-6849-3p, hsa-miR-378d, hsa-miR-4749-5p, hsa-miR-623, hsa-miR-22-3p, hsa-miR-5685, hsa-miR-4674,
hsa-miR-548an, hsa-miR-6790-3p, hsa-miR-4728-5p, hsa-miR-7843-5p, hsa-miR-195-3p, hsa-miR-3689a-3p, hsa-miR-4757-5p, hsa-miR-3137, hsa-miR-4778-5p, hsa-miR-3929, hsa-let-7g-5p, hsa-miR-152-3p, hsa-miR-6878-3p, hsa-miR-6132, hsa-miR-516a-3p, hsa-miR-6780a-3p, hsa-miR-3689c, hsa-miR-3130-3p, hsa-miR-378e, hsa-miR-29a-3p, hsa-miR-3690, hsa-miR-8085, hsa-miR-618, hsa-miR-29b-3p, hsa-miR-548o-5p,
hsa-miR-302a-5p, hsa-miR-3151-5p, hsa-miR-3622b-5p, hsa-miR-4421, hsa-miR-516b-3p, hsa-miR-30a-5p, hsa-miR-4727-5p, hsa-miR-203a-3p, hsa-miR-320a-3p, hsa-miR-146b-3p, hsa-miR-223-3p, hsa-miR-30e-5p, hsa-miR-6840-3p, hsa-miR-6867-5p, hsa-miR-2682-3p, hsa-miR-8077, hsa-miR-6742-3p, hsa-miR-208a-5p, hsa-miR-498-5p, hsa-miR-3973, hsa-miR-3714, hsa-miR-3661, hsa-miR-3127-3p, hsa-miR-1271-5p, hsa-miR-655-3p,
hsa-miR-526b-3p, hsa-miR-3665, hsa-miR-4721, hsa-miR-4273, hsa-miR-6126, hsa-miR-6857-5p, hsa-miR-4252, hsa-miR-1178-5p, hsa-miR-5194, hsa-miR-371b-3p, hsa-miR-519d-3p, hsa-miR-7851-3p, hsa-miR-6513-3p, hsa-miR-3125, hsa-miR-1914-5p, hsa-miR-7150, hsa-miR-4278, hsa-miR-6124, hsa-miR-513c-3p, hsa-miR-6780a-5p, hsa-miR-548ar-3p, hsa-miR-338-3p, hsa-miR-205-5p, hsa-miR-4447, hsa-miR-6730-5p,
hsa-miR-6507-5p, hsa-miR-3614-3p, hsa-miR-6804-3p, hsa-miR-185-5p, hsa-miR-548ar-5p, hsa-miR-4726-3p, hsa-miR-7158-3p, hsa-miR-6817-3p, hsa-miR-374c-5p, hsa-miR-93-5p, hsa-miR-4441, hsa-miR-522-5p, hsa-miR-6851-5p, hsa-miR-103a-3p, hsa-miR-6873-5p, hsa-miR-1193, hsa-miR-665, hsa-miR-3916, hsa-miR-3652, hsa-miR-17-3p, hsa-miR-504-3p, hsa-miR-5700, hsa-miR-1827, hsa-miR-3148, hsa-miR-221-3p,
hsa-miR-3126-5p, hsa-miR-421, hsa-miR-493-5p, hsa-miR-1910-3p, hsa-miR-4297, hsa-miR-548h-3p, hsa-miR-6741-3p, hsa-miR-520a-3p, hsa-miR-203b-5p, hsa-miR-6789-5p, hsa-miR-22-5p, hsa-miR-4476, hsa-miR-214-5p, hsa-miR-3122, hsa-miR-1249-5p, hsa-miR-4667-3p, hsa-miR-1200, hsa-miR-4257, hsa-miR-548t-3p, hsa-miR-6810-5p, hsa-miR-192-3p, hsa-miR-1181, hsa-miR-5692b, hsa-miR-299-5p, hsa-miR-371a-3p,
hsa-miR-21-5p, hsa-miR-661, hsa-miR-574-5p, hsa-miR-4739, hsa-miR-5089-5p, hsa-miR-3185, hsa-miR-6764-5p, hsa-let-7b-5p, hsa-miR-3121-5p, hsa-miR-143-5p, hsa-miR-23a-5p, hsa-miR-3174, hsa-miR-6514-3p, hsa-miR-3127-5p, hsa-miR-4704-3p, hsa-miR-6778-3p, hsa-miR-33a-3p, hsa-miR-148b-3p, hsa-miR-3689b-3p, hsa-miR-624-3p, hsa-miR-4460, hsa-miR-203a-5p, hsa-miR-759, hsa-miR-194-5p, hsa-miR-1205,
hsa-miR-6747-3p, hsa-miR-101-5p, hsa-miR-1915-3p, hsa-miR-6758-5p, hsa-miR-3202, hsa-miR-376a-5p, hsa-miR-6860, hsa-miR-5186, hsa-miR-183-3p, hsa-miR-6766-5p, hsa-miR-4451, hsa-miR-3686, hsa-miR-30e-3p, hsa-miR-15b-5p, hsa-miR-3655, hsa-miR-372-3p, hsa-miR-130b-5p, hsa-miR-8070, hsa-miR-6785-5p, hsa-miR-5088-3p, hsa-miR-518d-5p, hsa-miR-130a-3p, hsa-miR-382-5p, hsa-miR-548au-5p, hsa-miR-6511a-5p,
hsa-miR-92a-3p, hsa-miR-4723-5p, hsa-miR-6500-3p, hsa-miR-1275, hsa-miR-155-5p, hsa-miR-361-5p, hsa-miR-424-5p, hsa-miR-6769a-5p, hsa-miR-34c-5p, hsa-miR-23b-5p, hsa-miR-877-3p, hsa-miR-4524b-3p
